Compound: Kinome_1138
Species: Homo sapiens
Database: DSigDB
Evidence: kinase inhibitor profiling, Roche panel

Targets (2):
- PRKX (protein kinase cAMP-dependent X-linked catalytic subunit): Ki 1.25893 nM
- ROCK2 (Rho associated coiled-coil containing protein kinase 2): Ki 2.51189 nM
